abdominal v'esB neuron
Drosophila melanogaster, FlyBase phenotype annotations (phenotypic class, or the anatomical structure affected)

Larval sensory neuron that innervates an abdominal vc4a sensillum (Dambly-Chaudiere and Ghysen, 1986; Campos-Ortega and Hartenstein, 1997). It fasciculates with the segmental nerve (Campos-Ortega and Hartenstein, 1997). It develops from a common precursor with the abdominal vdaa (v'ada) neuron (Brewster and Bodmer, 1995; Veling et al., 2019).

Identifier: FBbt:00002500
Synonyms: vc4a neuron; vp4a neuron
Parent terms: is a larval segmental nerve sensory neuron; is a larval abdominal segmental nerve neuron; is a larval abdominal nerve sensory neuron; is a sensory neuron of campaniform sensillum; is a larval external sense organ sensory neuron; is a abdominal sensory neuron

Genes whose perturbation gives this phenotype (1):
- insc (inscuteable): insc<22> PMID:11171389
